positive regulation of systemic acquired resistance
Arabidopsis thaliana, Gene Ontology annotations

Any process that activates or increases the frequency, rate or extent of systemic acquired resistance.

Identifier: GO:1901672
Synonyms: activation of salicylic acid-dependent systemic resistance; positive regulation of salicylic acid-dependent systemic resistance; up regulation of salicylic acid-dependent systemic resistance; up regulation of systemic acquired resistance; up-regulation of salicylic acid-dependent systemic resistance; up-regulation of systemic acquired resistance
Parent terms: is a positive regulation of response to biotic stimulus; is a regulation of systemic acquired resistance; is a positive regulation of defense response; is a positive regulation of response to external stimulus
Regulates: positively regulates systemic acquired resistance
Aspect: biological process
Evidence codes: IMP mutant phenotype

Genes annotated directly (6):
- JMJ14 (JUMONJI 14): acts upstream of or within positive effect, IMP PMID:31622519
- CRY1 (cryptochrome 1): involved in, IMP PMID:20053798
- AT5G52810 (NAD(P)-binding Rossmann-fold superfamily protein): involved in, IMP PMID:27758894
- CRH1 (Histidine kinase-, DNA gyrase B-, and HSP90-like ATPase family protein): involved in, IMP PMID:23250427
- CRT1 (compromized recognition of TCV 1): involved in, IMP PMID:23250427
- SFR6 (sensitive to freezing 6): acts upstream of or within, IMP PMID:23064320
